Disease: congenital disorder of glycosylation type IIe
Species: Mus musculus
Database: Alliance of Genome Resources disease annotations
Description: A congenital disorder of glycosylation type II that has material basis in a mutation of the COG7 gene on chromosome 16p12.2.
Identifier: DOID:0070257
Synonyms: carbohydrate deficient glycoprotein syndrome type IIe; CDG2E; CDG IIE; CDGIIE; CDG syndrome type IIe; COG7-CDG
Parent terms: is a congenital disorder of glycosylation type II; is a autosomal recessive disease
Evidence codes: IEA electronic annotation

Associated genes (1):
- Cog7 (component of oligomeric golgi complex 7): implicated via orthology, IEA based on COG7 (Hsa), Cog7 (Dme)
